Disease: retinitis pigmentosa 59
Species: Rattus norvegicus
Database: Alliance of Genome Resources disease annotations
Description: A retinitis pigmentosa that has material basis in mutation in the DHDDS gene on chromosome 1p36.11.
Identifier: DOID:0110352
Synonyms: retinitis pigmentosa type 59; RP59
Parent terms: is a autosomal recessive disease; is a retinitis pigmentosa
Evidence codes: IEA electronic annotation

Associated genes (1):
- Dhdds (dehydrodolichyl diphosphate synthase subunit): implicated via orthology, IEA based on DHDDS (Hsa), Dhdds (Dme), Dhdds (Mmu)
